Organism: Homo sapiens
Source: Harmonizome dataset CTD Gene-Chemical Interactions
Set type: chemical
Association: gene-chemical associations by manual literature curation
Measurement: association by literature curation

Genes (7):
SLC22A1, SLC22A12, SLC22A2, SLC22A4, SLC22A5, SLC22A6, SLC2A9

Gene list: potassium oxonate
An organic molecular entity that has formula C4H2KN3O4. (Chemical Entities of Biological Interest Ontology, CHEBI_80230)
Link: http://ctdbase.org/detail.go?type=chem&acc=C489337
